ACTH-independent macronodular adrenal hyperplasia
Homo sapiens, DISEASES (Jensen lab), knowledge channel; confidence from 1 to 5

A primary hyperaldosteronism characterized by multiple bilateral adrenocortical nodules that cause a striking enlargement of the adrenal gland and production of an excess of cortisol.

Identifier: DOID:0111622
Synonyms: Cushing syndrome due to macronodular adrenal hyperplasia; massive macronodular adrenocortical disease; MMAD
Parent terms: is a primary hyperaldosteronism

Genes annotated directly: confidence 5, MedlinePlus (7):
MEN1 ARMC5 APC FH GNAS MC2R PDE11A
